Effector T(Teff) cell, Liver, Hepatocellular Cancer
Homo sapiens, CellMarker 2.0

Cell Ontology: CL:0000911
Papers: High-affinity neoantigens correlate with better prognosis and trigger potent antihepatocellular carcinoma (HCC) activity by activating CD39 + CD8 + T cells. Gut 2020 (PMID 33262196)
Tissue: Liver
Condition: Hepatocellular Cancer

Marker genes (3):
- CD107: experiment (PMID 33262196)
- CD8A (CD8 subunit alpha): reported as CD8; experiment (PMID 33262196)
- TNFRSF9 (TNF receptor superfamily member 9): reported as CD137; experiment (PMID 33262196)
